GO term: methylated-DNA-[protein]-cysteine S-methyltransferase activity
Species: Candida parapsilosis CDC317
Database: Gene Ontology annotations
Description: Catalysis of the reaction: DNA (containing 6-O-methylguanine) + (protein)-L-cysteine = DNA (without 6-O-methylguanine) + protein S-methyl-L-cysteine.
Identifier: GO:0003908
Synonyms: DNA-6-O-methylguanine:[protein]-L-cysteine S-methyltransferase activity; MGMT
Parent terms: is a S-methyltransferase activity; is a protein methyltransferase activity
Aspect: molecular function
Evidence codes: IEA electronic annotation

Genes annotated directly (1):
- CPAR2_200750 (uncharacterized protein): enables, IEA
